Gene list: MP_ABNORMAL_SOMATIC_HYPERMUTATION_FREQUENCY
Species: Mus musculus
Database: MSigDB 2026.2.Mm, Mammalian Phenotype Ontology
Description: any anomaly in the high frequency of programmed mutation that occurs in the gene segments encoding the variable regions of antibodies during the differentiation of individual B lymphocytes into antibody producing plasma cells
Exact source: MP:0004815

Members (16):
- Bach2 (BTB and CNC homology, basic leucine zipper transcription factor 2)
- Ung (uracil DNA glycosylase)
- Pcna (proliferating cell nuclear antigen)
- Exo1 (exonuclease 1)
- Primpol (primase and polymerase (DNA-directed))
- Hoxc4 (homeobox C4)
- Aicda (activation-induced cytidine deaminase)
- Pkn1 (protein kinase N1)
- Rev3l (REV3 like, DNA directed polymerase zeta catalytic subunit)
- Polb (polymerase (DNA directed), beta)
- Msh2 (mutS homolog 2)
- Bcl6 (B cell leukemia/lymphoma 6)
- Fcamr (Fc receptor, IgA, IgM, high affinity)
- Polq (polymerase (DNA directed), theta)
- Rev1 (REV1, DNA directed polymerase)
- Fam72a (family with sequence similarity 72, member A)
